Organism: Homo sapiens
Source: Enrichr library Rummagene signatures
Set type: gene sets mined from supplementary tables of open-access papers
Resource: https://rummagene.com/

Labelled down (40):
MED12, MORF4L2, MPV17L2, MTA2, NFKBIL1, PIM1, PPRC1, PRRX1, PTPN22, REL, S1PR3, SAFB, SAV1, SCRT2, SDF4, SFPQ, SIX2, SKP1, SLC9A1, SMAD1, SMARCA4, SNCA, SNRPN, SNURF, SPPL3,
SRCAP, SREBF2, TAF6, TANK, TCF3, TFE3, TICAM1, TRADD, TRIM32, USP16, VPS72, WDR5, WWC1, YAP1, YLPM1

Set: PMC6547541-13059 2019 1713 MOESM2 ESM.xlsx-Betw DN-Unnamed 70
Study: PMC6547541
